Organism: Homo sapiens
Source: Orphanet rare diseases and associated genes

Associated genes (1):
- AKR1D1 (aldo-keto reductase family 1 member D1): disease-causing germline mutation(s), PMID:12970144

Disease: Congenital bile acid synthesis defect type 2
Congenital bile acid synthesis defect type 2 (BAS defect type 2) is an anomaly of bile acid synthesis characterized by severe and rapidly progressive cholestatic liver disease, and malabsorption of fat and fat-soluble vitamins.
Identifier: ORPHA:79303
Parent terms: is a Congenital bile acid synthesis defect
